EMX1 (empty spiracles homeobox 1)
Homo sapiens, ChEA3 tissue library, all tissues

Content: genes co-expressed with the factor in samples of this tissue

Co-expressed genes (300):
MAP2K6, SNRPGP14, POT1, GOLGA2P2Y, HSBP1, RP11-12A20.4, EZHIP, H1-8, BCL2L10, KIAA0408, GTF2A1L, PAICSP4, TUBB8P4, TUBBP5, TECTA, EBLN1, KPNA7, BOD1, HSF2BP, OR8G5, TMEM252, TUBB7P, ACCSL, OOEP, MED19,
TUBB8P7, RP11-182J1.14, CFAP58, NLRP9, NLRP4, FIGLA, MKRN6P, NLRP13, CSMD3, ACVR2B, NLRP11, ACTL8, DMRTB1, SPPL3, PABPN1L, MSRA, SLC6A5, NOX1, RIIAD1, NSMCE3, RP3-454G6.2, FAM220A, AURKC, EXD3, NYAP1,
SOHLH2, NCBP3, GDF9, SOX21, TRIM77, RBFOX2, DPPA3P2, LAMTOR5, ITGA6, PCDH11X, DPPA3, MRPS26, CHN1, NCKIPSD, ZAR1, LHX2, ZP4, FOXG1, ABCC6P1, KHDC3L, NBR2, WEE2, TENT4A, PCP4L1, SLC5A11,
ZAR1L, RP3-497J21.1, DPPA5, LRRC4B, GPSM1, TPRXL, TUBB8P9, NCAPD2P1, FAM86B1, PKD1L3, ZNF840P, HNRNPA1P8, AC079741.2, DNMT1, DUS2, AC025335.1, CDK5R1, CNBD1, TUBB8, LRRC66, RP11-107F6.4, DDAH2, CH507-42P11.2, PARL, C6orf52,
LRRC37A5P, NDUFB5, PCNA, APPL2, ADAD1, DDX47, TMEM9, AIFM1, OOSP1, MAPK8IP2, ZEB1, AC226119.4, OOSP2, C11orf40, ZC2HC1B, RPS27P25, GEMIN5, CCDC74A, ZSWIM3, RPL6P27, UNC13C, NAA11, BTG4, PHACTR3, RNF157,
REC114, IGSF21, MPPED1, TUBB8B, HENMT1, ARMC2, IGLON5, EIF4E1B, MGAT5B, CTD-3105H18.14, POLB, BEGAIN, SPDYC, GLI3, CCNB3, ZFPM2, IL17B, SH2D4A, B3GAT1, PAIP1, STAG3, ABCG4, RADIL, FAM228A, CALM3,
TOGARAM1, CORO2B, ADGRB2, DCDC2, HES6, SKOR1, PDE8B, LMTK3, DAW1, HPF1, IWS1, SUPT20HL2, PCDH19, NANOS1, PIANP, NPM2, FEZF2, SLC8A2, RP1-153P14.3, PWWP2A, RP11-791G16.2, NFIA, NSMCE4A, RPS15AP38, GGACT,
FOXH1, LPAR2, DEPDC7, CDK7, COX5AP2, RBFOX1, FAM13A, MAP1B, RP11-228M15.1, TUBB8P10, RPL21P132, PRKCG, CTC-479C5.11, AL365202.1, PANO1, SNX29P2, RP1-253B10.1, CAMK2A, TUBB8P6, PHYHIP, HIGD1AP1, AC073657.1, CNOT9, SAXO1, OTX2,
ZNF155, NRG1, PTTG1, SYP, SLC22A17, SHC3, ZNF215, TSPAN5, TAFA5, LRRC75B, NPTXR, CDON, CTXN1, PIWIL3, SP8, TMEM132D, CHEK1, EIF4ENIF1, PNMA8B, CA11, TCL1A, HPSE2, BCL2L2-PABPN1, PROSER1, PHF24,
GPHA2, JPH3, TUBG2, CEND1, RPH3A, SLC17A7, FBXL16, SLC26A10P, ZP2, TUBB8P11, MTCO3P21, HIPK4, NLRP5, FAM163B, PDE6C, GRIN1, CCDC27, RBM46, AC006042.8, SOX5, RNF34, CCDC25, SNCB, SOX3, AC007365.4,
LUC7L3, CAMK1G, PRKAR1B, ARB2BP, KALRN, PAXIP1, PSD, CLIP3, DGCR8, SYN2, RP11-639F1.2, TLE6, KCNJ4, CAMKV, ACVR1B, SKP2, PPT2, FLYWCH1, OLFM1, POU3F3, HDGFL1, SLC38A8, CCK, NCDN, KCNH3,
CNNM2, EMX2, KIF5A, SIX3, ITGB1BP2, GNA14, BTBD2, CPNE9, PHEX, BRSK1, KIF4A, NRGN, MAST1, KCNK9, GPR39, THAP3, SNAPC4, RPL19P11, ASPNAT, CABP1, PACSIN1, PNMA6A, NR2E1, KCNQ2, SRR
